Disease: autosomal recessive nonsyndromic deafness 115
Species: Caenorhabditis elegans
Database: Alliance of Genome Resources disease annotations
Description: An autosomal recessive nonsyndromic deafness characterized by onset in early childhood of severe sensorineural hearing impairment that has material basis in homozygous or compound heterozygous mutation in the SPNS2 gene on chromosome 17p13.2.
Identifier: DOID:0111643
Synonyms: autosomal recessive deafness 115; DFNB115; hearing loss, autosomal recessive 115; SPNS2-related condition
Parent terms: is a autosomal recessive nonsyndromic deafness
Evidence codes: IEA electronic annotation

Associated genes (4):
- spin-2 (Major facilitator superfamily (MFS) profile domain-containing protein): implicated via orthology, IEA based on SPNS2 (Hsa)
- spin-3 (Major facilitator superfamily (MFS) profile domain-containing protein): implicated via orthology, IEA based on SPNS2 (Hsa)
- spin-4 (MFS domain-containing protein;Major facilitator superfamily (MFS) profile domain-containing protein): implicated via orthology, IEA based on SPNS2 (Hsa)
- spin-1 (Major facilitator superfamily (MFS) profile domain-containing protein): implicated via orthology, IEA based on SPNS2 (Hsa)
